GATA1 (GATA binding protein 1) (part 3 of 5)
Homo sapiens, TFLink, small- and large-scale evidence

Targets, continued:
PELI3, PDS5B, ASAP1, HADHB, ATXN2, INSIG2, UGGT1, GLMP, AUNIP, NEUROG2, TBCK, CHERP, HGFAC, PHLDA2, ZP1, PEX5, FKBP1A, SCFD1, YIF1A, ABCG1, RAB40A, TMTC1, SERAC1, ZDHHC23, PDXK,
MYO1G, PLCXD1, FGF22, ENDOG, PFDN4, SP7, CCDC78, TATDN3, TRAV8-2, STK3, CPAMD8, FECH, MYC, P2RY14, PSD4, UNC50, COMTD1, PMM1, TRIM26, TAL1, DDX46, SPIRE2, VCAN, RAP2C, LTA4H,
PRPF18, BMPR1A, MRPS35, PCSK7, TUBB4B, TAF9, EEF1G, PEX11A, CRISP1, RHAG, NFRKB, CDR2L, KDM3A, PICK1, UTY, YTHDF1, ARHGEF1, PLEKHO1, OSGEPL1, CASP3, SPNS3, PTDSS2, HUS1, SOS2, MICOS10-NBL1,
FARS2, NUP62CL, DDX24, BRD10, RPLP0, SUCLA2, PSMB2, SUSD3, CCL1, BET1, LIMK1, SDC4, KRABD1, SCNN1A, PRUNE2, SMTN, ST6GALNAC2, THAP1, MAT2B, BARHL1, CXXC1, SMIM8, ZNF502, CCDC17, INPP4A,
IPO11, MNDA, YIPF3, SPIN1, CAMSAP3, ONECUT2, DDX21, KLHL36, PGGT1B, SCNN1D, NCK2, KLHL29, MS4A5, GBP5, SFTA2, NBPF9, CALHM4, AP3S1, SMOC2, FANCA, KCNK18, SACK1F, STX1A, TTLL4, NIT2,
H2BC4, ZNF501, CLSTN2, NCR3, ZNF222, GSR, EMG1, TMEM170B, PEX3, KIRREL3, MAP4K4, FGFR3, LSM10, MILR1, GP6, SUMO4, ARL2BP, MSANTD4, CADM2, IFT46, RPL26L1, TRARG1, MAP3K8, SLC29A1, SHOC2,
CCDC191, TPR, PPIH, TP53I11, NACAD, ALKBH8, MTA2, PATE2, TMPRSS5, CD40LG, ALG1L1P, HEATR3, FAM110A, DUSP9, SGSH, EXOC7, PNLIP, PERP, KIAA1614, SAMD4A, CERS5, SACK1G, KCNS1, TREX1, LYPD8,
NAGK, TEKTL1, GDI2, ATAD3A, SPATA31H1, ATIC, PPP1R16B, PXDNL, NUP153, UNC119, UNC119B, ZNF580, DYRK4, CCZ1B, BMP1, PDZD4, CDH23, NRN1, SUMO2, RNFT2, SKP2, NEMF, DIPK2A, STON2, ADCY7,
ETFDH, SCRT2, ISOC1, ARPC1B, STYX, MFAP1, PNKD, CCDC127, NACC2, RELA, SFT2D3, LRTOMT, ETFA, LRRC59, CEBPZ, BTD, NMU, NME6, MED21, INO80C, VEGFA, RWDD1, HAUS3, SPNS2, MATN1,
APBA3, GPAA1, B3GNT2, PAPOLG, TMEM69, UBE2E2, HSPB7, NSRP1, CFAP141, SAMD9L, NR1H2, TMBIM4, CES2, HIVEP2, MRPL9, TRIM5, GTPBP8, ACSM4, TENT5A, CDKN2B, ACAT1, ATP6V1C1, DICER1, SLC25A46, YIPF2,
FSD2, REPIN1, ZNF775, USP19, RGS4, BCL2L1, AGBL2, GTF2IRD1, PGRMC1, CCDC183, CYSRT1, APLNR, DNAAF6, OR2AT4, PSTPIP1, PITPNA, TJAP1, DRC8, VOPP1, TM7SF3, GCN1, UHRF2, NPNT, ANKRD6, PCDH8,
PAPPA2, TRIM13, ING3, TUBG1, NT5M, DLK2, PPP1CA, ECD, LAMP2, STRN3, EMC10, SPATC1, A4GALT, HBM, ZNF528, PLEKHA8, CFAP119, MCTP1, TYROBP, GPR42, HMGN5, TMEM53, DBNL, PRR12, SNRNP200,
RIDA, IFNG, TMPRSS4, ENTREP2, GANC, NFXL1, NDUFS4, PCDH15, LYRM9, COLQ, PWWP2B, IL5, CNTN5, RBPMS2, RSL1D1, UQCC6, CLEC9A, NR5A2, ZNF664, PRR13, CDKAL1, MMP17, SIRAL2, CASZ1, S100A13,
PPIC, ARHGAP15, KANTR, LATS1, PPIB, PHLDB3, CNIH4, GPR137C, INIP, TMEM150B, FKBP10, TBC1D2B, RPL14, HSPB2, CKAP4, TENT5C, ZBTB43, TRIM9, DUT, TSPAN32, MAN2A2, DIS3, CCDC71L, PPAT, OSBPL6,
IFI44L, MPG, MRGPRX4, CTSH, CLDN17, PCSK6, FNBP1, TMEM203, TRAPPC4, ARHGEF16, STAT5B, P2RY1, TTC5, KIFC2, TEX52, BACH2, XRN2, SYNJ1, KHDRBS1, GTF2H4, USP48, HPCAL4, ZNF425, RCOR1, RHOU,
CKB, STAR, ETNK2, SLN, SEMA4C, CRELD1, ZNHIT1, PRDX6, NDUFAF2, LIMA1, CSF3, TMC7, SAC3D1, NLRX1, GLRA1, SLC13A5, SLC2A1, TRAJ49, GFI1B, WBP1, DNAL1, PLS1, PBX3, GCG, AFDN,
CILK1, PSMG4, LHX6, E2F1, KLF8, IL10RB, LMNTD2, DNAJB5, RAB23, BACH1, ZSWIM3, MAPK11, CENPU, CFAP418, ZIC4, DPP3, OSBPL10, GNB1, DERL1, RAD51C, CCNDBP1, SRSF8, RNF24, ASXL2, P2RX6,
SNRPA1, LRFN4, MRPS30, SCNM1, SERTM2, BAAT, VMAC, HEATR5B, FAR1, LSM5, KTN1, CPA6, NOL8, EXOC5, UTP18, ZFP91-CNTF, SYCE3, ZNF585B, PDIA2, EPOR, CDC7, UHRF1, EXD2, DAGLB, ZCCHC18,
PARK7, COL4A5, ADAMTS7, KANK2, NUCB1, NUMBL, CD248, POLI, GBP3, MAP2K6, NCOR2, CLCN3, TMEM160, CSTA, SEZ6L, LCOR, HMGN3, EIF1AX, RFTN1, TTC16, PHACTR4, GALK1, ADGRD1, SPART, HPN,
CDK20, BEND6, ZNF30, CALCOCO1, PI4K2A, ODAPH, ABRAXAS2, FRAT1, ACYP1, FAM228B, RBCK1, NHLRC4, PYCR2, AMBN, ADRA2B, NUDT4, CYP4V2, MRPL45, ABO, THADA, CCND1, DOCK4, TRMT5, PLEKHG5, ATP10B,
CDC25C, CRYBG1, LDLRAD3, SEC14L3, ARRDC3, NMB, RAPH1, FAM220A, RAF1, COX5B, KRTAP7-1, MICALL2, HEPACAM2, SF1, RABGGTB, RAP1GAP2, COLEC11, CPNE7, TC2N, MIER1, UTS2, ZNF829, KHDRBS2, ZC3H3, GTF3C4,
NMNAT1, WDR11, C19orf12, ACSL6, DRAM1, GPBP1L1, SRSF6, C1orf56, GTSF1, CEACAM18, UBB, PGP, ELP3, ZNF778, C4orf36, SNAP29, MORN5, SYPL1, SLC43A1, HPX, SET, PLCL1, SPC24, CST9L, CPNE9,
SLC25A28, MLNR, SLC23A2, GYS1, DGKZ, OSCP1, ATG4A, STK11, CYBC1, PPRC1, MAP4, CEACAM21, SLC26A11, HNRNPR, SP9, PIGA, MFSD12, KIF5A, RPS6KC1, ZNF511-PRAP1, RFFL, GBGT1, PACRG, GYG2, DERA,
RAB3IL1, SLC23A1, TNFRSF9, ENO1, ERCC3, KDM8, C3, FGF5, AIMP1, GJD4, CAND2, LMO7DN, TOR2A, NAB1, BBLN, ZDHHC7, RTTN, GYPC, WDR5B, TKT, SCAF11, UBL3, HES6, PRP4K, ARMC3,
MON2, PFDN1, POMGNT2, CARNS1, ARL3, ZSCAN10, ALKBH7, FCMR, RPS12, ADGRE3, SLCO4C1, MRRF, ATG14, OR5H6, LRRC69, SYNPO, GNAT2, NSMF, C11orf24, NBAS, TRAF3, BTBD2, SMKR1, TMED2, HOXB3,
HSD17B12, WDR89, EGLN2, C5orf24, CEP97, SENP1, ELSPBP1, TAF1C, SLFN13, SMIM15, TEX19, PDE12, VSIG10, TRIM21, RBBP9, TRPV5, ABHD17B, GOLGA8M, EFCAB11, DIAPH1, EME2, BIRC3, PPP1R36, CCDC38, MIGA2,
NUP160, GRM4, LMF1, ZNF189, UCHL5, SLC17A1, SLC25A23, TSGA13, MBTPS2, MAS1L, PSIP1, NPTXR, ZNF653, CTBS, NFE2L3, ZNF839, NEFL, IL18BP, GEM, PSPC1, RPS6KB2, BCAT2, SMIM10L2A, NME1, RNF169,
MEGF11, RASSF1, DDX31, CEP68, ZNF576, RUMY2, SPRR2A, PRXL2B, RGL3, SDHAF1, SOX13, NPIPB2, ZNF439, ADARB1, WDFY3, TMEM231, AKR1A1, RPE, CDC73, OR11H12, TBCCD1, ELF4, FHL1, THOC1, CKAP5,
SLC26A10P, RERGL, CCNT1, TMEM200B, H1-4, PRKACA, ARRB1, MSL2, USP8, SLFN5, ARK2N, UCK2, MGA, SEMA4A, KDM4C, ACKR1, NEO1, AXIN1, LRATD2, TBL1X, CCDC102A, NXPH1, TXNDC16, ICAM5, NGFR,
NCOA7, ADTRP, NOD1, PALMD, TAS2R14, ABHD11, HOXA3, SDK1, TIGD5, SAP30, ARPC2, CD274, CCR7, CRYZ, AOC3, IFNAR2, FDPS, RIOX1, MRPS10, NUP214, IGFLR1, CFAP90, DUOX1, KHK, PITX2,
KIF19, IFI27L1, TMEM183A, VPS13A, STX8, POMGNT1, RB1CC1, LEAP2, DOCK2, ZNF267, IDE, DISP2, ARSB, MIMS2, CCDC15, COIL, CKLF-CMTM1, TRPC4AP, STRBP, PLA2G15, NFATC3, PARP1, ZSCAN23, TRGJP, RPL37A,
TRIM33, ZBTB5, SLC35D2, MADCAM1, ZNF486, SUPT4H1, MCPH1, DNAJC7, SPMAP2L, GADD45B, RHPN2, SGIP1, IL18RAP, CD109, BCL3, TRDJ4, CCDC71, RIPK1, ZFHX3, TECR, ZMPSTE24, TRIM59, BAK1, ALG6, RRP12,
TRBV27, EIF3F, ACAA1, DNAH8, NICN1, TIMP2, C11orf71, RBM8A, RCSD1, EVI5L, FLRT2, MPRIP, ZNF654, NDUFS5, GSPT2, DTNA, KIF1B, CELF5, HCFC2, PIK3C2A, RDM1, RPL7L1, CD180, ZBTB44, CENPP,
ATP2A2, M1AP, CISD1, NTN3, DTX4, CRB2, BMP6, TNRC6B, PYROXD1, PRAME, GPATCH4, PTK7, IQCH, RAB11FIP1, TEF, MTOR, SLC49A4, ZNF823, SAMD15, ADH5, ATP11A, ARFGAP1, SERPINB6, SMIM19, PRSS57,
UPK2, DEUP1, ZNF583, PPP1R3G, RNF213, ZNF160, HTATSF1, TIMM10, NAA50, GABRG3, ZNF335, ZNF473, INKA1, EOLA1, TMEM59, ANKRD24, ZNF572, ZNF449, HOXD8, HPSE, SECISBP2L, WNT7A, LIX1L, SLC4A1AP, PLA2G4B,
APEH, CHEK1, ZNF321P, SPIN2A, RAB12, MCM9, ETV1, MAF, SNX29, ZNF543, KBTBD8, CRTC1, PNLIPRP2, HECTD2, MNMIP1, KIRREL2, PTPRR, DPEP3, CSF1R, SNAPC3, SOX6, WDR81, VEZT, ENHO, ESRRA,
ELL3, FAM151B, PLGRKT, CD300LB, PBX1, AKT1, RNF13, PTGES, CYSLTR2, SLC5A6, TOMM22, DEPDC5, SH2D3C, PRKAG2, BCAS1, KLF18, DKK3, ZNF41, YTHDF2, PLCB3, PCNT, KDM4D, MRPS18C, CYP11A1, TULP2,
MRPL16, ZFAND4, HS3ST3A1, XBP1, TRBC2, BUB3, RFX3, TIMM23B, TMEM101, SEL1L3, PPP1R14D, TZMP1, SYMPK, CLYBL, CCDC85C, DUSP28, MCM5, ZNF800, TIAL1, SLC16A14, MAK16, MED11, ZNF275, HOXC9, DCP1A,
BRICD5, MMP24, LPCAT4, MYB, MAP3K3, LIN52, PCBD2, NT5DC3, MEIOB, RASAL1, GATB, CRYBA4, TCF25, ZNF331, SMARCE1, KRT13, MYH14, NRIP1, TRIM44, OR5F1, RCBTB1, APC, GLG1, SPAG17, DNAJB2,
XAGE5, SUGT1, UMPS, MAJIN, CAMK2N1, COL6A5, PDHB, IKZF1, GPRC5B, SLAMF9, SMIM33, TIPARP, TRMO, GSDMD, OLFM1, NOC4L, DNAJA3, CACNA1I, PPFIA4, TRIM27, SUGP2, IPO7, COQ8A, CUX2, ATP8A2,
MBD3, GH1, ITGA2B, RFC2, RHOT2, ZBTB20, TMEM161B, NAV2, CUL3, ETF1, POLR2H, NSA2, ZDHHC12, DGCR8, PDE7B, NUP54, LSP1, SSH3, TRAPPC9, CRYAB, PEX6, TNFRSF11A, LMTK2, TATDN1, SSBP1,
FSD1, ERCC8, LINGO1, COX8A, CCNI2, HUS1B, LPIN3, SYCP2, KRTAP20-3, UBE2D2, NOL9, BRAF, ARMC6, MRPL17, EIF2B3, SUGCT, TRAM2, RPS11, CRYZL1, NPR2, GDAP1, HEMK1, ZSCAN30, ACTN4, ZNF592,
IL12RB1, CDH3, RBM10, FSBP, CGB7, HIVEP3, GPBP1, STUB1, TNFRSF6B, RNF38, NKPD1, ODC1, INCENP, AKIRIN1, DPYS, NR2C2AP, SERP2, KIFC3, ZNF510, SLC22A14, TCEA2, PLA2G2A, CPTP, PYCARD, CDK5RAP1,
SHQ1, ACAT2, GON4L, SPIN3, GSTA2, TLR1, FA2H, CCNH, RUSC2, PCSK1N, ATP6V0E1, TCAF2C, FKBP15, TVP23B, PKIG, PLD3, CSNK1G3, TIMP3, UVRAG, CIMIP6, PANK3, NECTIN2, APOL2, FBXL13, CHL1,
SENP5, GCNT1, DENND3, SNX13, GPRIN3, ATP2B4, SAMSN1, SPEG, FAM114A2, ARSA, CD74, CLDN15, CCDC167, C18orf32, BRD3OS, TARS2, NAAA, CIRBP, HTT, RWDD2A, EYA3, NKX1-1, HELZ, FSCN2, CGGBP1,
EXOSC4, OAZ1, BEND5, LOXL3, GPR155, PRDX1, EFHB, TGIF1, STEAP1, TTC21A, MLEC, WBP2NL, ACBD3, BLOC1S3, RHBDD3, SHC1, DEPDC4, USP44, KLHDC2, DUSP19, SSR2, TMEM214, ZCCHC12, HMG20A, NUTM1,
MRPS11, SPSB2, MAP7D1, KCNE2, KSR1, CD163L1, HMG20B, BTNL8, SPMIP8, PLBD1, NOVA1, RSPO2, EFCAB5, CABCOCO1, SYDE2, TIMM10B, NEK10, BBS9, RFTN2, JKAMP, STIM1, MPHOSPH10, CCDC178, EBNA1BP2, FOSL1,
SPINT2, SENP3, CPA3, GATA1, GPER1, FLCN, TMEM63B, MRPL57, TIMM44, ACTBL2, TRIM32, LRP2BP, OR6M1, MRPS25, CPNE2, IFI44, LRPPRC, JMJD8, PFKFB1, THEM5, TNFSF18, SSC4D, HSH2D, NUDCD1, BMPR2,
MROH8, IER5, KCTD18, MRPL37, RAB11FIP3, GRIN3B, CCNL1, AGPAT2, RXRA, HACL1, GALNT18, SOWAHC, SPG21, PPIG, TROAP, MRPL43, ALS2, MRPL13, LDLRAD4, MCIDAS, HMOX1, GFY, DEPDC1, PSD, TMEM178A,
RAI14, SKOR1, TRAPPC10, RAD18, ANK3, PSMD7, ZNF606, ZNF587B, DLG4, SCAI, CISH, HAUS5, CDON, IL17RC, CASC3, TRIM24, BLOC1S5-TXNDC5, ORC5, RNF8, ZFPL1, BCKDK, DEK, CLDN4, TMEM209, UBL5,
ERLN, MATR3, ZNF589, SLC34A1, PXMP2, EMC8, POGLUT3, SIAH1, MED20, ZNF556, GLYCTK, TRMT6, ZNF12, ZNF385C, UGDH, CERK, PPP1R7, IQSEC1, CENPQ, HSPA5, SLC2A8, EN1, SEC61B, CABLES2, SCRN1,
ELOVL1, PDGFD, GPI, JTB, MTCH1, PDE4D, MEMO1, KANSL3, CDKN3, HSF2, MROH5, CUEDC1, NFIL3, PINLYP, ZNF106, ZNF84, ADIPOR1, ANXA7, RAB6A, USP38, SLC30A1, SEZ6L2, SUGP1, HMGCS2, ERAP1,
PSMG1, NIPA1, IFIT1B, TRPV3, GNAT1, SLC25A45, ENTPD2, CBFA2T3, PJVK, ANO7, BCKDHB, INPP5D, DENND2B, KIF3C, NAT1, BBOX1, TMT1A, ERCC2, CDC42BPB, DNAJC15, DDAH2, TBC1D17, ZMYND19, CSPP1, TSPAN10,
PLSCR3, E2F3, AKR1E2, NR1D1, HSF4, SERPINE1, RTN1, RBM42, PAFAH2, DMD, PPP1R12A, RAB34, UBALD2, MROH2A, LYAR, GTF3C2, HMGA1, GPR162, NXT2, VIRMA, MET, RPP21, ZNF341, NAT10, ALK,
TMEM11, DDHD2, POLE2, ZBTB18, GPR137B, FN1, PLEKHG1, TMPRSS11F, COPS9, TMC6, LRP3, THEM6, BICRAL, CSHL1, FBXL15, ATP5F1E, RARS2, UPP1, CNRIP1, HMBS, TRAV8-3, NCSTN, ZNF530, SMARCC1, NELFE,
HBZ, PCDHGB1, CD93, CDK11A, VTA1, RAB30, GNPTG, ELAPOR2, TSEN15, VAMP1, BSG, C16orf86, GPX6, ZNF571, CT55, SRP54, TRIM14, PRC1, NUDCD3, ATXN1L, AP2A1, PRMT9, UBR1, MARCHF11, EFCAB13,
PPP4R2, SREK1IP1, PCYT1B, ARL6IP4, FIBP, FAM216A, STH, RNPEPL1, CELF3, TIMM8A, RPS19, KLHDC8B, BBS2, CDK1, TULP4, RNF168, RABGEF1, APBB1, PPP1R3C, RPL24, PSMF1, PON1, RAP1GDS1, ATRIP, FAM86C1P,
RTKN2, DPH7, STX10, MFHAS1, MLH3, NOC2L, CRADD, TFAM, SMC5, HTD2, NTRK1, TRIB2, LARP4B, RD3L, DCAF5, VDAC2, FGF11, ASPN, CLMP, DGKD, RIPK2, UBA1, ARFIP1, FBXO46, KIF5B,
FITM1, TYW1, TMEM176B, SH2B2, JPH4, KLHL2, TMEM14A, KASH5, NFIX, CD24, ZNF362, PRKCA, XRCC4, FCRLB, ZBTB32, SCML1, RHBDL1, DNAJC25, PSMC5, THBS2, CHN1, BIK, POP7, KLRG1, NFATC4,
ABCF3, RSRP1, PPP1CB, STK31, TSPAN19, C6orf47, CCT2, SMYD5, C19orf67, GNPTAB, ZNF296, G3BP2, SYT14, FLNA, FBP2, GNAI3, TMEFF2, PPP6C, LRATD1, ZNF33B, ZNF554, DHX29, VPS28, CARINH, EDN2,
WDR72, DUSP8, PLPPR4, RNF181, BBX, ITPRID2, TECPR1, CDV3, OGFRL1, DNTTIP2, ANKRD54, HSPBP1, ZNF524, MYO15B, DIP2C, VRK1, ABCC6, G0S2, FERMT1, MTAP, KLHL42, FCHSD1, CEBPA, C8orf33, HNRNPA2B1,
LMNB1, UBXN4, CNOT2, POMT1, CDH15, UBTD2, KMT2E, RTN4IP1, ARFIP2, CLK4, ACADVL, ATG9B, P4HB, KIF5C, MOV10, COPA, THOC7, NRDC, EML6, PTPRF, SAA1, NME8, WDR64, TTC23L, SRI,
IRS4, USF2, SOX12, CDKN2C, DSC2, QTMAN, RFC5, CIROZ, PRCC, PHETA2, ZC3H6, H1-5, SLC30A10, C2CD2L, FBN3, WWOX, HMGCS1, CCDC152, PDP1, AAAS, PKD2L2, PPIL3, RHOBTB1, SMIM14, NPTN,
S100A5, IRX3, TMEM116, RNF167, GAPVD1, APOOL, SPAST, RHEX, NIBAN3, TTC19, RNF2, ABCD1, ACP1, GHR, MAP2K1, H1-3, C3orf62, LONP2, MYO16, EIF1AD, GOPC, OR13A1, METTL4, ANKRD7, EARS2,
COX6B2, SHD, ADAM19, ZNF487, FNIP2, DUSP4, PBXIP1, ZNF367, CAMLG, COL8A2, LRSAM1, NBPF1, SEC24C, COQ6, CIMIP1, FZD3, ADCY3, EVI5, OOSP4A, CNN3, LMAN2L, NOB1, PLEKHG2, SCYL3, L2HGDH,
TUSC3, KCNB2, HHLA2, ERI3, CCL25, CMTM5, UBXN8, MUS81, FKBP14, SMAD5, ADAP2, UBASH3B, RPGR, PPP1R2, ZNF672, ACTL8, ACAN, SRGAP2B, BRD8, OTULINL, VLDLR, CTTN, IL22RA1, CA10, TRIT1,
TUBGCP3, NCAPG, IGHV1-69-2, DCD, BCL2, POGLUT2, MYRFL, NIBAN2, IL36R, ZNF292, CCDC33, GMIP, MICOS10, WDR33, CENPL, APMAP, COL7A1, SRP9, KANK1, DUS1L, RAC3, NRL, RNPEP, FAM161A, SSBP2,
PREP, SETD7, SNRPG, CEBPE, GJB3, PPP2R5A, CCL18, APOBEC2, KCND2, RPS17, PLA2G4A, PHOSPHO2, ENPEP, STK36, PSORS1C1, SGTB, FPGS, KLF1, CYP39A1, IL13RA2, DHX15, PRRC2C, CANX, SLC12A3, GPR55,
RYR1, MAD1L1, RHCG, MTUS2, DOCK10, ARHGEF19, PEX7, EFNB1, BRD1, CYSTM1, AKT2, KCNJ11, NBR1, LRRC41, H2AC20, XIRP2, SANBR, POLR2G, CYP8B1, SNX8, IFT27, C2CD5, CAMK1, PGM2L1, TAB2,
TRAJ50, PPP2CA, GSK3B, B3GAT3, DDX19B, ATP2C2, CLSTN1, CD9, ACKR2, METTL15, SPTBN1, DCAF4L1, GPR25, MYOT, DUSP29, DLGAP3, SF3B5, ATAD5, AKAP8, BCOR, PRELID3B, KLF4, MCAM, PCNP, ZNF165,
SLC39A12, CLIP3, CHP1, PCGF2, UBE2F-SCLY, MAPK15, DMRTA2, SEMA6B, ERAP2, ETV7, EVPLL, FOXN2, KLC3, CRIP3, DLX1, BLOC1S6, BLVRA, TIMM8B, RFC3, PODNL1, IRX5, DAAM1, CARMIL1, ART1, GNG2,
PKNOX2, ATP1B3, TIMM21, CARD10, FMNL1, BHLHE22, AGPS, PIGF, FAM177A1, CHD1L, FRY, DUSP13B, COQ4, TNPO3, ISLR2, MYD88, DNAAF8, CUTC, PLA2R1, AK4, ARSG, LRRC32, DUSP1, MYOM1, PACSIN2,
SLC22A15, DDX10, FTH1, H2BC18, INSR, JAG1, DIS3L2, UBAP1, SLC25A48, CCDC146, PPIA, TOMM20, SAR1A, LPIN2, WNT11, GADD45GIP1, CDH4, HMGN2, SLC61A1, INO80, VBP1, AMD1, SFRP4, ARL8A, RBM44,
IL37, SQOR, SLC35F3, ZNF143, C5orf22, SEPTIN2, GIMAP5, SLC25A20, LHX2, CD247, TRIM65, CABP2, APOBEC3A, EIF3L, CD14, ZBTB46, MYBPC1, C1orf116, GBP4, CERS1, DBNDD2, CFAP97D2, FHIP1B, ZDHHC9, CIAO1,
ATAD2B, PPP1R3B, GORASP2, TVP23A, DUSP26, CWC15, ODF4, RFC1, C19orf48P, GPR107, SP140, MVP, CHCHD1, SH2B3, DCAKD, GNA11, YPEL3, MTMR9, HEMGN, DDX20, PDCL3, LAMTOR2, ACADM, SHISA9, NOL12,
AURKA, BTBD8, EFCAB6, EPS8L2, DDX50, ALYREF, ZNF608, CLBA1, ARL17A, GET3, USP32, DZANK1, CHMP1A, ENY2, N4BP2, FNDC4, PARP15, CFAP221, PRR14, TLCD1, C14orf93, RTBDN, DIO1, PDE2A, ORC3,
DGCR6L, ANKS1A, VEZF1, OSBPL8, PLEKHH2, PHF19, RASL12, NEDD4, FAM81B, TAX1BP3, ZC3H11A, GTPBP1, SH3BGR, RNASEH2A, TNFSF8, GLRX, IL34, PLEKHH1, LRRC38, SPAG6, MAEL, TMEM134, JMJD6, ACOXL, MTHFD2L,
IFRD2, LAD1, IGLV3-32, PPP6R2, MUTYH, MEPCE, SCAND3, TRAJ6, KMT5B, SHF, PSMD10, CRH, LONRF1, TIGD6, ENTR1, MAN2C1, RBM17, MYH15, NPAS3, ATOH8, FLAD1, MANBA, RPL30, PTRH1, AKAP12,
LIPH, ANKFY1, RIBC1, MIA3, IFIT3, SMARCA5, CREB5, ZNF503, HNRNPU, CXCL3, PRR35, DMTF1, MED29, FAR2, ZNF891, SOX2, VPS4A, FOXJ1, LZTFL1, SPRYD3, CHRAC1, PRSS23, WAPL, ADCY10, HPS1,
AIRIM, IRF6, DUSP22, ATP2C1, MTMR2, NELL2, LCP2, CXorf65, DAB1, NUDT13, PPM1D, NRAP, TNFSF13, NPPB, FEM1B, SPAG16, DMXL2, WDR59, FUT4, PDE11A, ZNF804A, ZNG1C, MPL, ARLN, SPECC1,
POU2AF1, NDNF, ENTPD1, GJA3, RAB9A, ARF6, UBE2K, AZI2, HMGCL, CXCR4, WRNIP1, LIFR, REEP3, MGAT5, AMOTL1, SPATA33, IFT25, SVOPL, LIMK2, C19orf84, NBPF3, ADRA2A, ACTA1, DAPK1, MT1M,
CYC1, ZNF710, ZNF182, UTP4, OSBPL7, ZDHHC22, SETDB1, ANKAR, PHACTR1, TMEM208, GSN, ZNF93, PPME1, SENP2, TRDV3, SNAP23, APC2, C19orf25, ELAPOR1, TMEM151B, KCNH2, MESP2, NOTCH3, NFYC, MASP2,
ATP5ME, FARP2, RASIP1, DNAH5, CALML5, GEMIN6, CDKN2AIP, DOCK6, PTPN9, VRTN, EIF4E3, GPHRB, NECAP2, PPP1R15A, TCTN3, MTDH, LONRF3, FRMD3, NCBP2, UQCR11, PGAP6, H6PD, FIS1, PEBP4, TRAPPC13,
CD7, LYSMD3, HGS, DEAF1, UBE2QL1, FBXO33, H2AC11, DCTPP1, APAF1, NEURL4, PSPH, CD1B, GJB2, CLDN8, MTRES1, KIFC1, FREM3, RPUSD3, CPSF7, CNGA4, H1-0, CYLD, NHLRC2, PNLIPRP1, MYO1E,
PRELID1, HOXD1, F2R, DNM2, ACSM3, GHDC, MFAP4, DNAJC18, LRRC14B, IPO13, A1CF, DTX3L, NEDD4L, FOS, DNASE2, SLITRK5, NDUFV2, STAB1, FMN1, BCAP31, SNX33, GOLIM4, TPM4, COX16, PILRB,
TET3, TNNT1, WASF2, SREBF1, SLAIN2, CPSF6, PALM2AKAP2, IL4, HEXD, UNC45A, SAPCD2, IL17RD, AANAT, BAIAP3, CFAP97, RASGRF1, CHRNB1, FOXD4L1, ANTXRL, BCL6B, SEMA4B, C20orf144, BKGD, C2orf69, IFI30,
LRP1, NAT14, NIF3L1, ZG16B, FYCO1, TCF4, CDKN2A, RBM6, TMED9, CBR1, MYOM3, OR52N1, NPAT, MASP1, GCM2, DHX33, PXK, FBF1, WDR70, UPK3BL1, ZNF641, TMEM117, PAQR7, PYY, PRKCE,
RBBP4, RNF11, B3GALNT1, INPP5B, ZNF433, AMN, TRGV4, ATXN10, RMND1, REPS1, LGALS3BP, PLEKHA1, TGFB3, MARK2, SYNDIG1L, BCL2A1, TMEM41B, PCOLCE, COMMD10, CLEC16A, FOXJ3, KDM2A, GPD2, IGHV3-48, ASAH2B,
CLTC, RALGDS, MAP3K7, FAM131C, CCDC88B, PSKH1, LIN9, CD2, DDC, ODAD3, CDK16, STX12, GPR50, NDUFAF5, PPP1R18, KCTD6, SIRT7, PALLD, ORC2, SH2D3A, MTFMT, MAGEA10, NDUFS6, ZBTB35, CHST8,
CDKL5, CCDC87, SAG, ADCY1, MYO9A, B4GALT4, POLR1A, RMND5B, FSCB, ZNF783, FSCN3, PTGFR, CDC42EP3, ATP1A3, ZNF81, WDR43, PFAS, ARMH2, ASPSCR1, IZUMO1, MS4A2, ZMAT1, ZNF582, ADCK5, DRC7,
MRPS31, ZWINT, DCUN1D1, MYCN, ZNF213, LPGAT1, SATB2, THAP3, STAU1, BICDL2, HOOK3, ARHGAP4, ABCC12, CHRNB4, CYP1A1, CST8, CCDC136, DAXX, IFT52, SPATS2L, SMPDL3B, TTLL9, SPARCL1, SMIM7, THSD7B,
SHLD2, LENEP, PRKD3, CCN1, TFB2M, COL25A1, ZNF440, NPL, GAB1, CEP41, SLMAP, MAPK10, HNRNPAB, R3HDM2, ASAP2, POLG, ARMC12, FAM120B, ZSCAN29, HSP90B1, LIAT1, METTL13, DEGS2, FGD5, RABL3,
CUL5, SMIM29, BRCC3, SSU72, EZH1, TPGS2, AMDHD2, PYROXD2, XRN1, ABCA2, USP39, CCDC186, FHIP1A, PIAS3, PLVAP, ST6GAL1, PFDN5, KCNK1, ACOT12, OR5M11, BRIP1, PROK1, TNFAIP1, KIF18B, PTS,
ARHGEF15, WNT6, DENND2D, HSPE1, C11orf68, C3orf36, UPF3A, DPM1, STAT3, OLA1, LOC102723971, ABCC10, SMAP2, ATF7IP2, SHROOM1, BRSK1, DNAJC6, PPA2, CEP135, MARCHF7, HNRNPUL2, CXCL8, LMBRD2, TMEM254, FRMD5,
GYPB, VPS37C, PIM1, NABP1, TBCA, ITPRIPL2, BIRC2, CEP95, FAM107B, ZNF600, FERMT3, FICD, KICS2, ZFP36L1, NOLC1, STMP1, CABIN1, FRMPD1, PRKACB, SLC25A11, CINP, GHITM, MIP, FBLN2, MTHFD1,
MROH6, TCF19, ZNF326, ADCY6, ZNF202, SH3GLB2, PATJ, SF3B4, COQ9, CELF6, CNBD2, SEC63, CDK9, CASP5, CFAP52, SUCLG1, CCDC121, PCMTD1, ZNF681, FAM168A, IMMP1L, CORO6, CCN6, EFCC1, CLK2,
RAD17, KRTAP5-5, RBAK-RBAKDN, RELT, NPEPPS, TTC34, PIGW, CCDC157, MINDY3, PEDS1, EGFL7, KLHL3, TGFBI, ZWILCH, EMILIN2, ATF6B, SIRT3, GLUD2, OR56A1, LENG8, SPAG7, ZBTB4, AVP, EFNA1, SS18L2,
MED25, TOP3B, VAV3, GGACT, ATXN7L1, SCAMP5, RASAL3, ETV5, EXOC3L2, NCR3LG1, MRTO4, ZKSCAN7, ST6GALNAC4, ATF1, NIP7, VMA22, MRPL19, CCNA2, FASTKD3, KIAA0753, COPZ1, CD55, SPAG4, CCNF, TMEM267,
PRKACG, EPB41L3, CACNA1A, POLRMT, NAF1, C12orf56, SLC4A2, APIP, CYP11B2, PGS1, NR2F6, KXD1, ENTPD7, HDIP1, CLDN6, GLB1L3, CDK18, RETREG3, SNX3, PCP4L1, IER3IP1, TARDBP, B3GNT5, MVB12B, SULT2A1,
SPRR2B, TCF12, SAP130, GSTM4, LSM14B, ODF2, DCUN1D5, HDC, OIP5, SLC16A1, ARHGAP17, COMMD7, KLF3, OR10X1, XAF1, ECM2, NEBL, MAB21L3, BTN3A3, ZNF544, PPP2R3B, HSPA14, ELAVL1, NSD2, TMEM212,
HMGB3, CDC45, CAPN5, ECHS1, CABLES1, GMPR2, FDX2, TRAPPC14, ARFRP1, LRRK2, ZFTA, SKAP1, FAM156A, FAM229B, NXN, RAB37, PERM1, BUD13, DDX51, DSCR4, ADAMTSL4, NUB1, SLC20A1, NFKB2, SGSM2,
KIAA2012, MYH11, USP24, NAA16, GRIK1, NTMT1, TSEN54, CFAP74, CHCHD10, GRIK4, UBE2V1, PIK3R2, TXNDC12, CXCR5, USP2, ESRRB, CDPF1, SEC11A, MRPS28, CCL27, GABRR2, PRRC1, PSMD9, DKKL1, SMN1,
UBN2, DMC1, CD80, KYNU, CDH17, RGS9, API5, SIDT1, LMCD1, CYTH3, TRIM69, RFXAP, TMEM156, ZNF674, ACER2, SKI, KIFAP3, LGALS4, HERPUD2, TAC1, BBS5, TBR1, SHISA8, LAT2, DHX30,
DNAJB14, MIER2, ITGA7, NDUFA5, OPALIN, HEXB, EHMT1, AARS1, INTS6, DPY30, CNOT12, TMEM201, RIOK2, VNN2, TFE3, SGSM3, CHST12, TTF1, GALNT7, COCH, RALA, ITFG2, POFUT2, NUP85, CHD6,
F3, ACSF3, SLC12A7, DNAAF9, GPR15, ARHGAP22, UNC79, ATP6V0D1, LYPD6, FOXA3, ADAM32, SLC2A6, INO80B-WBP1, RNF5, NCAPH, CALCOCO2, ABCF1, CD59, PI4KB, RGS10, POLD1, RPL13, MBLAC2, COL15A1, GOLGB1,
THY1, NLK, LMAN2, YARS1, PTGES3, RIC3, MLLT6, ACSF2, KCTD14, ICAM2, LRRTM2, FOXD2, METTL16, HECTD4, STIMATE-MUSTN1, ERVK3-1, ZNF835, MT1X, USP34, COL11A1, VPS29, TTLL6, SH3GL3, RANBP6, FBXO16,
GPR37, CD2AP, COTL1, TMT1B, STPG3, PHACTR3, CCNY, H3-3A, DPY19L3, XKR5, RNF212, INPP5K, PHF14, C5, OAF, TBC1D15, FAM76B, FSAF1, USP3, TMBIM6, ZBTB33, HAS3, RFX5, SNAPC4, MC1R,
CENPB, GOLPH3L, TPPP, MFN1, CLIC6, DDX41, NCALD, ZIC5, CCDC24, CC2D2B, DUSP2, A2M, PPP5D1P, FLVCR2, TRAJ30, SERPINE2, ZUP1, RHCE, MYT1, ERGIC3, MATCAP2, ARRDC1, COMMD8, UTRN, RTN4R,
ABR, HSF1, HAPLN2, TPST1, ZNF705A, NPTX2, ASCC1, FUZ, MIF4GD, ZNF551, MLX, MFAP3L, POLB, BAGE5, TOB2, ATP8B1, CTBP2, RABEP2, TMEM64, RRM2, MTRNR2L4, COG2, SIVA1, DNTTIP1, SFSWAP,
RCC2, NMNAT3, SMIM10L2B, CRTAC1, AEBP2, SUMF2, RGS2, TET1, KCNJ4, PIGP, ADAMTS2, LAMC3, FMO4, TP53I3, GPRASP1, SH2D4A, TSSK2, CLSTN3, MST1R, TRIM35, NYNRIN, NCK1, REX1BD, BNIPL, PKLR,
COMMD6, TMEM72, INPP5E, PLEKHH3, TMEM132A, PTEN, ZNF768, CYB5A, APOF, MDK, CES4A, HSPA13, PHB2, SOHLH2, ABCB1, MBOAT7, HDGFL2, THSD4, YBX3, UCHL3, MTMR3, SMIM26, UQCRQ, UBXN10, GPRASP3,
KRT28, PPP1R15B, TSPAN16, LYSMD1, TGM5, KIAA1143, IL19, MRPL34, CYP46A1, ALDH5A1, SLC8A2, MICU1, CLN8, SEH1L, KLHL25, NAPSA, BLMH, HMCES, MRPL14, ACACB, THTPA, MON1B, SLF1, EIF5, SLC20A2,
UBR2, FADS2, BCL2L15, CCDC93, PAPOLA, H2BC17, MYO1H, ELK4, RPL35, COPS2, MTPN, S100A16, ZNF579, FARP1, ZBTB34, CEP85L, ZNF431, TRIM6, SELENOM, LUC7L3, ENDOV, CCDC117, EEA1, HIBADH, FAM86B2,
CAMK2N2, IQCK, MBD3L1, FAAP100, FANK1, KLHL5, RP9, NECAP1, NR5A1, TOGARAM2, BTF3L4, SHISAL2A, ZNF442, PFKM, ARHGEF10L, PPP4R4, UNC93B1, RPIA, TXLNG, UXS1, CACNA1C, CARHSP1, SSBP4, CDK5R1, CCDC116,
OR6C3, KRT26, LGALS12, SLC39A11, CORO1A, SYN3, RACGAP1, DNAJB13, DNAJC10, RASGEF1B, CDK10, SLIT3, CENPM, CCNL2, AMPD2, CARD19, IGFBP4, APOC1, ZDHHC17, FKBP9, RTP5, PPP1R13L, TMEM37, BRD2, FAM174C,
NAPEPLD, PRICKLE3, KIAA1191, PEX13, YIF1B, PIAS2, DIMT1, SPRR2F, UBE4A, ZNF717, ALOX5, REST, TMEM14C, HSD17B7, DHRS2, OXSM, USP31, ZNF285, SLC25A12, EEF2, CLUL1, STT3B, EPB41L4B, C1S, RGS5,
CD86, RAE1, ANKRD44, TRDJ1, DHX58, NRROS, TMX4, SEMA6A, HDHD3, PARP2, HDAC8, TRAV8-7, GLRX3, SLC6A20, ELMO1, SMO, NPHP3, ADAM12, SFR1, ZNF451, UTP11, IGFBP5, SNRNP48, PACRGL, CUL9,
NIM1K, CALM2, WDR47, RPA3, ATXN7, HBG2, ARL8B, GCNT2, P2RY2, NEK3, PHGR1, CD207, MAN1A1, NXT1, LUZP1, NBEAL1, CRYGN, RPAP1, HOXC4, CDK2AP1, MPI, ARHGEF6, OR6C76, PCDHGB3, GALNT14,
ZSCAN32, IGF2BP1, WDR45B, EIF3H, SYT6, PCCA, APBB2, HSD17B6, PAQR4, FYTTD1, SLC25A33, KIF2A, ADGRB1, MBP, CIMAP2, MRPS24, MEIS1, KTI12, COQ7, TGM6, GPR3, TRAF3IP3, LTBP4, MAGOHB, ZNF114,
TRGJP1, WTIP, ZNF746, CAMTA1, PDLIM1, PCIF1, CUL1, MTM1, MEF2C, SAE1, NGRN, NKX6-3, ENOSF1, LIN28A, RALGAPB, CPVL, TMSB10, SLC25A44, TMEM205, TMEM258, ERO1B, SMU1, CAPNS1, LSM6, RAB7A,
AOPEP, GYS2, TIGD4, PLOD2, TMEM198, EBI3, NCAPD3, CCDC110, SPACA5, KRT5, DEPDC7, DEDD, KCNH8, ZMYM4, ST6GALNAC1, PMP22, ZNF221, CALCA, CSNK2A1, RAD54L2, RCOR3, FNDC3A, PPP6R3, C1QTNF6, MFN2
